Compound: CA2+
Species: Homo sapiens
Database: DGIdb

Targets (40):
- ANO1 (anoctamin 1): activator; GuideToPharmacology
- CASR (calcium sensing receptor): agonist; GuideToPharmacology
- GJA1 (gap junction protein alpha 1): inhibitor; GuideToPharmacology
- GJA10 (gap junction protein alpha 10): inhibitor; GuideToPharmacology
- GJA3 (gap junction protein alpha 3): inhibitor; GuideToPharmacology
- GJA4 (gap junction protein alpha 4): inhibitor; GuideToPharmacology
- GJA5 (gap junction protein alpha 5): inhibitor; GuideToPharmacology
- GJA8 (gap junction protein alpha 8): inhibitor; GuideToPharmacology
- GJA9 (gap junction protein alpha 9): inhibitor; GuideToPharmacology
- GJB1 (gap junction protein beta 1): inhibitor; GuideToPharmacology
- GJB2 (gap junction protein beta 2): inhibitor; GuideToPharmacology
- GJB3 (gap junction protein beta 3): inhibitor; GuideToPharmacology
- GJB4 (gap junction protein beta 4): inhibitor; GuideToPharmacology
- GJB5 (gap junction protein beta 5): inhibitor; GuideToPharmacology
- GJB6 (gap junction protein beta 6): inhibitor; GuideToPharmacology
- GJB7 (gap junction protein beta 7): inhibitor; GuideToPharmacology
- GJC1 (gap junction protein gamma 1): inhibitor; GuideToPharmacology
- GJC2 (gap junction protein gamma 2): inhibitor; GuideToPharmacology
- GJC3 (gap junction protein gamma 3): inhibitor; GuideToPharmacology
- GJD2 (gap junction protein delta 2): inhibitor; GuideToPharmacology
- GJD3 (gap junction protein delta 3): inhibitor; GuideToPharmacology
- GJD4 (gap junction protein delta 4): inhibitor; GuideToPharmacology
- GJE1 (gap junction protein epsilon 1): inhibitor; GuideToPharmacology
- ITPR1 (inositol 1,4,5-trisphosphate receptor type 1): activator; GuideToPharmacology
- ITPR2 (inositol 1,4,5-trisphosphate receptor type 2): activator; GuideToPharmacology
- ITPR3 (inositol 1,4,5-trisphosphate receptor type 3): activator; GuideToPharmacology
- KCNN1 (potassium calcium-activated channel subfamily N member 1): activator; GuideToPharmacology
- KCNN2 (potassium calcium-activated channel subfamily N member 2): activator; GuideToPharmacology
- KCNN3 (potassium calcium-activated channel subfamily N member 3): activator; GuideToPharmacology
- KCNN4 (potassium calcium-activated channel subfamily N member 4): activator; GuideToPharmacology
- PKD2 (polycystin 2, transient receptor potential cation channel): activator; GuideToPharmacology
- PKD2L1 (polycystin 2 like 1, transient receptor potential cation channel): activator; GuideToPharmacology
- RYR1 (ryanodine receptor 1): activator, inhibitor; GuideToPharmacology
- RYR2 (ryanodine receptor 2): activator, inhibitor; GuideToPharmacology
- RYR3 (ryanodine receptor 3): activator, inhibitor; GuideToPharmacology
- TRPC5 (transient receptor potential cation channel subfamily C member 5): activator; GuideToPharmacology
- TRPM2 (transient receptor potential cation channel subfamily M member 2): activator; GuideToPharmacology
- TRPM4 (transient receptor potential cation channel subfamily M member 4): activator; GuideToPharmacology
- TRPM6 (transient receptor potential cation channel subfamily M member 6): blocker; GuideToPharmacology
- ZACN (zinc activated ion channel): inhibitor; GuideToPharmacology
